# oocyte/zygote/embryo maturation arrest 4

Organism: Homo sapiens
Source: Rat Genome Database disease ontology annotations
Evidence codes: IAGP association of genotype and phenotype

An oocyte/zygote/embryo maturation arrest that is characterized by phenotypic variability, with some oocytes exhibiting maturation arrest at the germinal vesicle stage and others at the metaphase I stage. In some patients, a few oocytes progress to polar body I; those oocytes either undergo fertilization failure or, in those that are fertilized, early embryonic arrest and that has material basis in homozygous or compound heterozygous mutation in the PATL2 gene on chromosome 15q21.1.

Genes annotated directly (1):
- PATL2 (PAT1 homolog 2): IAGP from ClinVar; IAGP from OMIM; IAGP from ClinVar PMID:24033266; 2 more

Identifier: DOID:0061306
Synonyms: oocyte maturation defect 4; OOMD4; OZEMA4
Parent terms: is a autosomal recessive disease; is a oocyte/zygote/embryo maturation arrest; is a Female Infertility
